# metanephric DCT cell differentiation

Organism: Mus musculus
Source: Gene Ontology annotations
Aspect: biological process
Evidence codes: IMP mutant phenotype

The process in which relatively unspecialized cells acquire specialized structural and/or functional features that characterize the distal convoluted tubule cells of the metanephros as it progresses from its formation to the mature state.

Genes annotated directly (1):
- Pou3f3 (POU domain, class 3, transcription factor 3): involved in, IMP PMID:12925600

Identifier: GO:0072240
Synonyms: metanephric distal convoluted tubule cell differentiation
Parent terms: is a DCT cell differentiation; part of metanephric distal convoluted tubule development
